microRNA set: TTC21B
Species: Homo sapiens
Database: miEAA, NPInter mature

microRNAs (16):
hsa-miR-219a-1-3p hsa-miR-532-3p hsa-miR-218-1-3p hsa-miR-138-2-3p hsa-miR-101-3p hsa-miR-1206 hsa-miR-495-3p hsa-miR-548l hsa-miR-433-3p hsa-miR-335-3p hsa-miR-675-3p hsa-miR-4270 hsa-miR-3065-3p hsa-miR-1321 hsa-miR-511-5p hsa-miR-1279
